diencephalon subventricular zone
Mus musculus, Alliance of Genome Resources curated wild-type expression

Identifier: EMAPA:36717
Parent terms: is a brain subventricular zone; part of diencephalon
Child terms with annotated genes: hypothalamus subventricular zone (4); thalamus subventricular zone (2)
Aspect: anatomical structure

Genes expressed here (4):
- Dkk3 (dickkopf WNT signaling pathway inhibitor 3): (TS25, RNA in situ) PMID:15527894; (TS27, RNA in situ) PMID:15527894; 1 more
- Klf9 (Kruppel-like transcription factor 9): (TS26, RNA in situ) PMID:34248495
- Plp1 (proteolipid protein (myelin) 1): (TS22, RNA in situ) PMID:7869079
- Shh (sonic hedgehog signaling molecule): (TS26, RNA in situ) PMID:28807898

Further genes annotated to more specific terms (5):
- Bst1 (bone marrow stromal cell antigen 1)
- Id2 (inhibitor of DNA binding 2)
- Nes (nestin)
- Prox1 (prospero homeobox 1)
- Robo1 (roundabout guidance receptor 1)
